# GO0071850 mitotic cell cycle arrest

Organism: Homo sapiens
Source: miEAA, miRWalk GO mature

microRNAs (81):
hsa-miR-221-3p, hsa-miR-192-5p, hsa-miR-93-5p, hsa-let-7a-5p, hsa-miR-605-5p, hsa-miR-182-5p, hsa-miR-296-5p, hsa-miR-298, hsa-miR-20b-5p, hsa-miR-124-3p, hsa-miR-17-5p, hsa-miR-132-3p, hsa-miR-1260b, hsa-miR-520h, hsa-miR-106a-5p, hsa-miR-520a-3p, hsa-miR-657, hsa-miR-155-5p, hsa-miR-16-5p, hsa-miR-30d-5p, hsa-miR-324-5p, hsa-miR-485-5p, hsa-miR-1285-3p, hsa-miR-345-5p, hsa-miR-222-3p,
hsa-miR-148a-3p, hsa-miR-302a-3p, hsa-miR-150-5p, hsa-miR-942-5p, hsa-miR-299-5p, hsa-miR-106b-5p, hsa-miR-196a-5p, hsa-miR-208b-3p, hsa-miR-504-5p, hsa-miR-26b-5p, hsa-miR-27a-3p, hsa-miR-612, hsa-miR-181a-5p, hsa-miR-454-3p, hsa-miR-380-5p, hsa-miR-96-5p, hsa-miR-505-5p, hsa-miR-654-3p, hsa-miR-372-3p, hsa-miR-1229-3p, hsa-miR-92a-3p, hsa-miR-520b-3p, hsa-miR-24-3p, hsa-miR-146a-5p, hsa-miR-145-5p,
hsa-miR-519d-3p, hsa-miR-125b-5p, hsa-miR-218-5p, hsa-miR-20a-5p, hsa-miR-28-5p, hsa-miR-10b-5p, hsa-miR-146b-5p, hsa-miR-519c-3p, hsa-miR-639, hsa-miR-25-3p, hsa-miR-99a-5p, hsa-miR-34a-5p, hsa-miR-608, hsa-miR-215-5p, hsa-miR-21-5p, hsa-miR-519b-3p, hsa-miR-519e-3p, hsa-let-7f-5p, hsa-miR-125a-5p, hsa-miR-335-5p, hsa-miR-15a-5p, hsa-miR-208a-3p, hsa-miR-363-3p, hsa-miR-214-3p, hsa-miR-190a-5p,
hsa-miR-572, hsa-miR-519a-3p, hsa-miR-423-3p, hsa-miR-503-5p, hsa-miR-515-3p, hsa-miR-98-5p
